Organism: Homo sapiens
Source: miEAA, NPInter precursor

microRNAs (1):
hsa-mir-222

microRNA set: NONHSAG042757
